PMC6330361-mmc3.xlsx-Th0 Vs Thp Down At 24h-Proteins Detected As Differentially Expressed Between Th0 And Thp And Down-Regulated In Th0 When Compared To Thp At 24H
Homo sapiens, Enrichr library Rummagene signatures

Study: PMC6330361
Set type: gene sets mined from supplementary tables of open-access papers
Resource: https://rummagene.com/

Labelled down (921):
MAPK3, FGD3, SAP30L, CGGBP1, VAMP8, TECPR1, ALDOC, PHYKPL, TBCC, FGG, GATD1, WDR76, NRF1, CYRIB, ELANE, RAP1BL, FOCAD, MPO, PSMD5, CDC42, RASSF2, NLRP2, CTSD, THUMPD1, CYRIA,
LZIC, ETHE1, DBT, PKN1, DR1, CRIP2, BUB1B, WASHC4, LTA4H, PAK1, NDRG2, GRB2, PLCG1, F13A1, RNF213, CZIB, FKBP5, LAIR2, SRP9, FYB1, MAPK13, PCMT1, DCPS, SELENOH, ORAI1,
PSTPIP1, ARHGDIB, PGLS, BHLHA15, AAK1, HDDC3, TMBIM1, PGGHG, PPM1A, PIN4, GDI1, AKR7L, SASH3, ZNF777, LAIR1, MYL9, APBB1IP, BLVRB, CTNNA1, ANP32A, GNAT1, UBE2C, PPP3R1, INPP4A, GINS1,
OGA, CASP1, UBA7, GMIP, THYN1, WIPI2, AHSP, DPYD, ARHGEF6, CYTH1, GSTM4, AKR7A2, RCSD1, SIRAL1, ARL3, AKR7A3, DTX3L, CYFIP2, DCUN1D1, TSG101, CIAO2A, MYADM, SMARCA1, ISOC1, ENGASE,
FLNB, NGLY1, CHMP7, RAD9A, SPIN1, NLRX1, KBTBD11, EVI2B, CLYBL, IL16, FAM169A, EPHX2, RSU1, VPS4B, VASP, KIF5A, GRAPL, RP2, GSS, PARP10, MAP4K1, DERPC, RNASE3, NOA1, MYL6,
ITGA2B, SEPTIN7, IAH1, DGUOK, ORC6, CYBA, H1-3, SIT1, MAP2K2, CLTB, DGKA, SERPINA1, PACSIN2, GIPC3, PSMB9, ADH5, STAT2, MIS18A, ANKFY1, UBE2I, NAPRT, SHFL, ABI3, NIF3L1, EML4,
KCTD12, SCML4, MDH1, EML2, GUSB, CAT, UGP2, NDRG1, MBD1, SEPTIN6, CORO1C, GRK6, TUBB4A, APOBR, GOPC, TBXAS1, SCRN1, HCFC1, CMAS, NUB1, ARHGAP1, AIDA, UBE2H, GNAI1, AIF1,
RBBP9, ARHGAP30, NAE1, PGM2, LGALS1, PLEKHF1, MAP4K2, PPIP5K2, HDGF, AGPAT1, CAMK1D, PKP1, TCF7, MYCBP2, BDH2, TPM1, SLC25A24, PXN, BCL9L, STK39, TPP1, ACAP1, CUTA, DNM2, RAB5B,
ITGB3, CARHSP1, YWHAB, LGALS9, DEF6, RAC2, ATXN3, CNN2, MYO1F, EIF4EBP2, PML, ALDH2, COQ7, EML3, CCDC158, CD247, TXNIP, ITGAM, PTK2B, COX6A1, ZYX, SPACDR, WDR37, VPS13C, PREX1,
TMA7B, GSDME, CNTROB, PLEK, NFATC2, PRKACA, GRAP2, CNTRL, ADAM10, PTER, DCK, KDM3B, PDLIM1, PLEKHA1, GSR, CHTF8, RBL2, COTL1, SERPINB8, FKBP3, SYTL1, CUTC, OARD1, WDFY1, DENND1C,
CASP4, APP, RMC1, CD28, WDR91, CD14, PTGR3, PRPSAP2, NCOR2, ABLIM1, AMPD3, LAT, CPPED1, TMOD3, PUDP, LHPP, SERPINB6, PDCD6IP, TPI1, CHMP1B, GALM, NFYB, TMLHE, NCKAP1L, ARHGAP45,
UBR1, SLC44A2, RAP1B, NCALD, ETS1, CCDC9, BCL11B, PRKCQ, LYZ, PRKAR1A, PPBP, MCU, GSTM1, ADD3, OAS3, CLIC1, CARD11, CSRP1, NIT1, TPK1, ERCC4, BRK1, NECAP2, HMGB2, NUDT16L1,
NHERF1, KRAS, GRHPR, NIPSNAP1, RBCK1, APPL1, GSTM5, GPX1, PARVB, FCER1G, FAM107B, SYNE2, RUNX1, DSC1, EHBP1L1, MDFIC, VAV1, SAMHD1, CRTC3, PACS1, NIPSNAP3A, HERC1, TPMT, RPS6KA5, KLC4,
FLI1, MTM1, ERAP1, TTC9, APIP, TRAPPC6B, PTPRA, SIPA1, EHD1, EVL, MOB3A, GIMAP1, STK17B, BRCC3, TNIK, HS1BP3, ZNF740, ZMYM2, BLOC1S3, UROS, CAP1, THEM4, LGALS7B, PTMS, CRKL,
SENP7, LANCL1, CYLD, TRIM21, H1-5, PSIP1, ECHDC2, VPS26B, CASP5, GCA, WASHC5, LRCH4, RASGRP4, TBC1D5, ARPC3, PARVG, ARHGAP9, ARAP1, GRAP, IRAK4, PIP4K2A, SGTB, MAPK14, MICAL1, TBC1D2B,
NEK9, APBA1, EPPK1, AKNA, RFLNB, N4BP1, PFKL, DLGAP5, RAB4B, EDRF1, WDR81, APOL2, DENND4B, TEX30, HDGFL2, RPS6KA1, ABR, CEP41, STAT5B, HP1BP3, HERC4, GLG1, VAMP3, BIN2, APOBEC3H,
RIGI, DPP4, TIPE2, GP1BB, HBA1, ZNF512, H1-2, GYG1, ARHGAP4, RASGRP2, CMPK2, IKBKB, NR2C2, NADSYN1, UIMC1, HMGCL, PPP2R2D, CTSB, FLOT2, S100A11, HAUS1, PRUNE1, PRKACB, KATNB1, MPI,
S100A9, MAP2K6, HDHD2, PTGR2, NANS, RIN3, POU2F1, GIMAP5, ABHD14B, PARP14, HSD17B11, NCAPD3, UBASH3A, DAP, MARCKSL1, ARPC5, GALT, FGB, PYGO2, GIMAP4, SH3BGRL, LY9, SEPHS1, PRTN3, ARPC1B,
CYBB, PPP1R21, CAPN2, TSEN2, PDLIM2, OPTN, EPX, WASHC3, RNF31, FECH, HMGN5, DOCK11, SHPK, ACYP1, HACD4, PYCARD, SYPL1, GTF2A1, SP4, MIEN1, AKAP13, GSDMD, MYO1G, GSTK1, PPP2R5A,
CD3E, H1-0, SPTAN1, GCHFR, OR4A15, TMSB10, AGAP2, PLCB2, CAMK1, APOL4, RABGAP1L, DMAC2L, LRRC57, HCLS1, CIAO3, IRF3, CAMK4, AHCYL2, CRIP1, FLNA, OGFR, BAZ2B, ARHGEF1, RGS10, CRLF3,
ALDH6A1, DOK2, CASP6, LIMS1, SSBP3, ALDH9A1, ERMP1, SH3GLB2, CHKB, BPGM, TKT, DSTN, FYTTD1, SPTBN1, HECA, PIK3R2, AK5, DBI, RETREG1, ITGA6, LGALS9C, CASP7, GLRX, BID, HEXB,
ACTG1, EPN1, WDR1, SDCBP, DPYSL2, CTSC, CBL, NFYC, SUN2, PBXIP1, PIK3R1, S100A8, CAPZB, RASA3, SELL, ALCAM, PDP1, MSRA, NIPSNAP3B, RDH10, HNRNPH2, BCKDHB, GAA, CDKN2AIP, CTSZ,
DDX60, MGMT, TBC1D10C, H1-1, GNAI2, IQGAP2, GIMAP7, ITPR2, APOBEC3F, STX7, GPSM3, CIB1, NMNAT1, LBH, CTSS, HSD17B8, IQGAP1, DGKZ, S100A4, ITGAL, ATP2B4, ROBO3, OSTF1, NIBAN1, PANK4,
TRPV2, DOCK2, MTMR12, SIRT3, CCS, CAPG, FKBP15, ROCK1, COQ5, HEBP2, ILK, NCAPH, DNPH1, GSTO1, NAXD, SERPINB9, ISYNA1, VCL, RAB32, CAVIN2, CRTC2, CNPY4, WIPF1, BRD3, DLGAP4,
CEP250, CAPN1, LCP1, IFI35, FLYWCH2, MAST3, CCM2, HK3, GPX4, PHF1, ATP13A3, SEPHS2, ARG2, TSTD1, LASP1, PYGB, PYHIN1, SELPLG, CD3D, MAF1, BPNT1, APOBEC3G, GLOD4, HSPA2, PARP12,
BIN1, CRYL1, CISD3, HMGB3, ALLC, TPM4, RAPGEF6, MINDY1, JAK1, DENND4C, GGPS1, CCP110, ARL2BP, LCK, APBB1, SERPINB1, TSN, PLIN3, RGS19, KCNAB2, RO60, GSTM2, APOL1, CD4, NPEPL1,
CAMK2G, HBA2, STK38, ADD1, MOB2, ZNF276, CFDP1, AGTPBP1, PRKCD, SEPTIN5, PTPA, LDLRAP1, APOBEC3B, APEX1, ARHGAP15, ANXA5, NMT2, CCDC88B, SH2D1A, DCXR, GBP3, NR3C1, INPP5D, ZBTB14, PTPN18,
LPP, SH3BP1, ACTN1, PPP3CB, TALDO1, HMGN2, LGALS7, NDRG3, WAS, THEMIS, GLIPR2, ING1, ACTR3, ERI3, VPS18, PECAM1, CCDC91, KIAA1614, ACSS1, IKBKE, ANXA1, OAS2, UBASH3B, DOCK9, GALK1,
AAMDC, PALLD, CCR7, HDGFL3, TWF2, VAT1, SP100, GPRIN3, SIGIRR, TBC1D10A, RNPEP, LRRCC1, SH3KBP1, CYTIP, IFITM3, UNK, PRKCH, SIRPG, MYO18A, ALAD, NKIRAS2, ABI1, CCNB1, FDXR, SNX6,
AP1S2, ASAH1, MYO9B, ACO1, ACTR2, GRK2, NAAA, ITGA4, PRDX2, CAPZA2, CRYZ, NLRP7, KDM2B, GIMAP8, ARPC4, TPM3, NBR1, CAPNS1, TRIM38, ACTBL2, F11R, HNRNPUL1, FMNL1, APOL3, UBA6,
GP9, EIF4E3, DGLUCY, AP2A2, LXN, ZNF652, SPATA13, BAG3, S100B, AKAP8L, DENND2D, PDCD4, RASA2, KIF11, ARHGEF18, ACAP2, CFL1, AHNAK, TPRKB, PRKD2, FHL1, ERCC6L, ZAP70, TRAF3IP3, ABRAXAS1,
DNAJB2, FBP1, IDH1, FOXO1, SCRN2, CD38, WASF2, PLCL1, ARHGAP25, GMPR2, ZNF512B, IPCEF1, S100A6, ARRB2, CORO1A, ATM, SSBP2, ANXA6, SH3GLB1, UPP1, AGTRAP, DERA, MECP2, SEPTIN1, CTSG,
TMEM63A, STMN2, DNAJC13, AGO1, TIFA, PPP3CA, TSPO, SPN, MNDA, CDKN1B, RNASE2, MTPN, SLITRK3, PAXX, AKR1B1, NOSIP, LGALS3, ERBIN, PCCA, ELMO2, TMEM256, THEMIS2, CALM1, KYAT1, S100A10,
LRRC20, ANKRD13A, TOLLIP, APOBEC3D, SIRPB1, NFXL1, RNASET2, CRBN, PRDX5, SYNE3, PECR, DCPH1, SULT1B1, LZTFL1, STING1, TMA7, TAGLN2, TMX4, ISG20, NCF2, OPA3, POLE, RECQL, VPS37B, YWHAZ,
FN3KRP, PCIF1, ADA, TAF9, RAB3D, TKFC, TLE5, BABAM2, BCR, ATP2A3, STAMBP, SCAMP2, SBF1, SKA1, TLN1, BROX, LSP1, CYFIP1, PIK3CD, IFITM2, TYMP, PRKCB, ARRB1, ZNF22, BCL10,
SLC4A2, ANXA11, ABRAXAS2, SNX18, ANP32CP, MYH9, FGA, ANXA4, GBP2, FLOT1, IDH2, LGALS9B, DHRS1, CAPN7, CA5B, BLM, GALK2, ALDH16A1, SYNE1, SEPTIN9, ECI2, CA2, GBP1, TRADD, MAPK1,
SKAP1, EPB41, RIPOR2, PSME1, DDAH2, DECR1, RGS14, IMPA1, RTCA, CAST, GP1BA, GPA33, RPS6KA3, STK10, PSMD10, H1-10, ITPKB, TSC22D3, GMFG, CD3G, TOM1
